Organism: Homo sapiens
Source: Harmonizome dataset Pathway Commons Protein-Protein Interactions
Set type: interacting protein
Association: protein-protein associations from low-throughput or high-throughput protein-protein interaction data
Measurement: association by data aggregation

Genes (536):
AAK1, AASDHPPT, ABCD3, ACACA, ACACB, ACOT8, ACOX1, ACTL6A, ACTN4, AGL, AGRN, AHNAK, AIMP1, AIMP2, ALB, ALDH3A2, ALYREF, AMOT, ANP32A, ANXA1, ANXA2, AP2A1, AP2B1, AP2M1, APOB,
ARFGEF2, ARG1, ASAH1, ASNS, ATG13, ATP2A2, ATP5F1A, ATP5F1B, AURKA, AURKB, AZI2, BAIAP2L1, BCAP31, BMP2K, CAB39, CAB39L, CAD, CALCOCO2, CALR, CAMK1D, CAMK2D, CAMK2G, CAMKK2, CAPRIN1, CASP14,
CAT, CAVIN1, CBR1, CCNT1, CCT2, CCT3, CCT4, CCT6A, CCT7, CDC37, CDC5L, CDK3, CEP170B, CHLSN, CHMP2A, CKAP4, CLNS1A, CLTC, COL8A1, COPA, COPB1, COPB2, COPE, CREB1, CSE1L,
CSNK1D, CSNK2A1, DARS1, DBN1, DCD, DDB1, DDOST, DDR1, DDX20, DDX21, DDX5, DFFA, DHX15, DHX9, DLAT, DLST, DNAJC10, DNAJC13, DSC1, DSG1, DSP, DST, DYNC1H1, DYNC1I2, DYNC1LI1,
DYNC1LI2, DYNLL1, ECPAS, EEA1, EEF1D, EEF1G, EEF2, EFTUD2, EGFR, EIF3A, EIF3B, EIF3C, EIF3D, EIF3E, EIF3F, EIF3G, EIF3H, EIF3I, EIF3L, EIF4G1, ELAVL1, ENO1, EPPK1, EPRS1, EWSR1,
EXOSC10, EZR, FAM120A, FANCI, FASN, FBXO22, FER, FKBP4, FKBP5, FLCN, FLG2, FLII, FLNA, FLNB, FNIP1, FUS, GAK, GANAB, GAPDH, GCN1, GEMIN4, GEMIN5, GFPT1, GLDC, GLRX3,
GMPS, GNL3, GOLGA2, GOLGB1, GPRC5A, GRWD1, GSK3A, GSK3B, GSN, GTF2I, GYG1, GYS1, H1-1, H4C6, HACD3, HBS1L, HDAC1, HDAC6, HEBP1, HMGB1, HNRNPA1, HNRNPA2B1, HNRNPA3, HNRNPAB, HNRNPC,
HNRNPD, HNRNPDL, HNRNPF, HNRNPH1, HNRNPK, HNRNPL, HNRNPM, HNRNPR, HNRNPU, HNRNPUL1, HNRNPUL2, HRNR, HSD17B4, HSP90AA1, HSP90AB1, HSP90B1, HSPA1B, HSPA4, HSPA5, HSPA8, HSPA9, HSPB1, HSPD1, HSPH1, HTATSF1,
IARS1, IDS, IGF2BP1, IGF2BP3, IKBKE, ILF2, ILF3, IPO7, IPO9, IQGAP1, ITGB4, JUP, KARS1, KIF11, KLB, KPNB1, KRT1, KRT10, KRT13, KRT14, KRT15, KRT16, KRT17, KRT18, KRT19,
KRT2, KRT4, KRT5, KRT6A, KRT6B, KRT7, KRT73, KRT77, KRT78, KRT8, KRT80, KRT9, KTN1, LAMB2, LARP1, LARP4B, LARS1, LGALS3BP, LIMA1, LMNA, LYZ, MAP1A, MAP1B, MAP1LC3A, MAP3K11,
MAP3K15, MAP3K5, MAP3K6, MAPK14, MAPK3, MAPK8, MARK1, MARK2, MARK3, MARK4, MARS1, MAST3, MATR3, MDN1, MELK, MET, MLEC, MLF2, MLXIPL, MRE11, MSH6, MTA2, MTREX, MVP, MYBBP1A,
MYH9, MYL6, NAP1L1, NAT10, NET1, NIP7, NONO, NOP2, NPM1, NQO2, NSF, NSUN2, NUAK1, NUCLEOLIN, NUMA1, OBSL1, PABPC1, PABPC4, PARS2, PDHB, PDIA4, PDPK1, PFAS, PFKP, PGK1,
PHB1, PIGK, PIK3CG, PIM1, PKM, PKN1, PKN2, PLEC, PLK1, POLR1A, POLR1C, PPARGC1A, PPIA, PPL, PPM1A, PPP2R1B, PPP2R2D, PPP5C, PRDX1, PRH2, PRKAA1, PRKAA2, PRKAB1, PRKAB2, PRKACA,
PRKAG1, PRKCA, PRKCD, PRKCSH, PRKDC, PRMT1, PRPF19, PRPF4, PRPF6, PRPF8, PSMA2, PSMA4, PSMA6, PSMA7, PSMB1, PSMB4, PSMC1, PSMC2, PSMC3, PSMC4, PSMC5, PSMC6, PSMD1, PSMD11, PSMD12,
PSMD13, PSMD2, PSMD3, PSMD4, PTBP1, PTK2B, PUF60, PYCR3, QARS, RACK1, RAD50, RAN, RANBP2, RANGAP1, RARS1, RB1CC1, RBBP7, RBMX, RPL10, RPL10A, RPL11, RPL12, RPL13, RPL13A, RPL14,
RPL15, RPL17, RPL18, RPL18A, RPL19, RPL22, RPL23, RPL23A, RPL24, RPL27, RPL27A, RPL3, RPL30, RPL31, RPL35A, RPL37A, RPL4, RPL5, RPL6, RPL7, RPL7A, RPL8, RPLP0, RPLP1, RPN1,
RPN2, RPS10, RPS11, RPS12, RPS13, RPS14, RPS15A, RPS16, RPS18, RPS19, RPS2, RPS20, RPS21, RPS23, RPS24, RPS25, RPS26, RPS27, RPS28, RPS29, RPS3, RPS3A, RPS4X, RPS5, RPS6,
RPS6KA1, RPS6KA3, RPS6KA4, RPS6KA6, RPS7, RPS8, RPS9, RPSA, RPTOR, RRBP1, RUVBL1, RUVBL2, S100A8, S100A9, SACK1H, SERBP1, SERPINB12, SF3A1, SF3B1, SF3B2, SF3B3, SF3B4, SFPQ, SGPL1, SH3PXD2A,
SIK2, SIK3, SMARCA4, SMC1A, SMC2, SMC4, SNRNP200, SNRNP40, SNRPA1, SNRPB2, SNRPD2, SNRPD3, SNRPE, SNW1, SPR, SPTAN1, SPTBN1, SQSTM1, SRP14, SRP9, SRPK1, SSBP3, STAU1, STIM1, STIM2,
STK10, STK11, STK3, STK33, STK4, STRADA, STRADB, STRAP, SUB1, SURF4, SYK, SYNCRIP, TANK, TARS1, TBC1D1, TBK1, TBKBP1, TCP1, TFG, TGM3, THOC2, TMED10, TMED2, TMED9, TNIK,
TNK1, TNK2, TNPO1, TP53BP1, TPR, TRIM28, TSC1, TSC2, TTN, TUBA1B, TUBA1C, TUBA4A, TUBB, TUBB3, TUBB4B, UBA52, UBC, ULK1, ULK2, ULK3, UPF1, UTRN, VCP, WDR26, WDR6,
XPO1, XRCC6, XRN2, YBEY, YBX1, YWHAE, YWHAG, YWHAH, YWHAQ, YWHAZ, ZNF326

Set: PRKAG2
protein kinase, AMP-activated, gamma 2 non-catalytic subunit. AMP-activated protein kinase (AMPK) is a heterotrimeric protein composed of a catalytic alpha subunit, a noncatalytic beta subunit, and a noncatalytic regulatory gamma subunit. Various forms of each of these subunits exist, encoded by different genes. AMPK is an important energy-sensing enzyme that monitors cellular energy status and functions by inactivating key enzymes involved in regulating de novo biosynthesis of fatty acid and cholesterol. This gene is a member of the AMPK gamma subunit family. Mutations in this gene have been associated with Wolff-Parkinson-White syndrome, familial hypertrophic cardiomyopathy, and glycogen storage disease of the heart. Alternate transcriptional splice variants, encoding different isoforms, have been characterized. [provided by RefSeq, Jan 2015] (NCBI Entrez Gene Database, 51422)
Link: http://www.ncbi.nlm.nih.gov/gene/51422
